microRNA set: Tnrc18
Species: Mus musculus
Database: miEAA, miRTarBase mature

microRNAs (1):
- mmu-miR-223-3p
